Organism: Caenorhabditis elegans
Source: WormEnrichr library GO Biological Process 2018
Set type: genes annotated to a Gene Ontology biological process

Genes (9):
- ccnk-1 (Cyclin-like domain-containing protein)
- cic-1 (Cyclin-C)
- cit-1.1 (Cyclin-T1.1)
- cit-1.2 (Cyclin-T1.2)
- cks-1 (Cyclin-dependent kinases regulatory subunit)
- cyh-1 (Cyclin-H)
- cyl-1 (Cyclin L homolog cyl-1)
- cyy-1 (Cyclin-Y)
- Y71G12B.27 (Cyclin-dependent kinases regulatory subunit)

Set: positive regulation of cyclin-dependent protein serine/threonine kinase activity (GO:0045737)
